pronephric duct morphogenesis
Danio rerio, FishEnrichr library Phenotype GeneRIF

Set type: genes linked to the term through PubMed papers that mention both

Genes (22):
lrp2a notch1a vhl rfx2 dio3b ahi1 cetn4 pkd2 mt-co2 dio1 ift56 tp53 mecom yap1 bcl2a septin6 dnmbp wwtr1 dio2 stx16 csad cdkl1
